# Flavopiridol

Organism: Homo sapiens
Source: Harmonizome dataset DrugBank Drug Targets
Set type: drug
Association: protein-drug associations by manual literature curation
Measurement: association by literature curation

Genes (10):
- ABCG2 (ATP binding cassette subfamily G member 2 (JR blood group))
- CDK1 (cyclin dependent kinase 1)
- CDK4 (cyclin dependent kinase 4)
- CDK5 (cyclin dependent kinase 5)
- CDK6 (cyclin dependent kinase 6)
- CDK7 (cyclin dependent kinase 7)
- CDK8 (cyclin dependent kinase 8)
- CDK9 (cyclin dependent kinase 9)
- EGFR (epidermal growth factor receptor)
- PYGM (glycogen phosphorylase, muscle associated)

Link: http://www.drugbank.ca/drugs/DB03496
